response to growth hormone
Rattus norvegicus, Gene Ontology annotations

Any process that results in a change in state or activity of a cell or an organism (in terms of movement, secretion, enzyme production, gene expression, etc.) as a result of a growth hormone stimulus. Growth hormone is a peptide hormone that binds to the growth hormone receptor and stimulates growth.

Identifier: GO:0060416
Synonyms: response to growth hormone stimulus
Parent terms: is a response to peptide hormone
Child terms with annotated genes: cellular response to growth hormone stimulus (25)
Aspect: biological process
Evidence codes: IDA direct assay; IEP expression pattern; IMP mutant phenotype; ISO sequence orthology; ISS sequence or structural similarity

Genes annotated directly (29):
- Abcc2 (ATP binding cassette subfamily C member 2): acts upstream of or within, ISO
- Akt1 (AKT serine/threonine kinase 1): involved in, ISS
- Asl (argininosuccinate lyase): involved in, IEP PMID:9688877
- Ass1 (argininosuccinate synthase 1): involved in, IEP PMID:9688877
- Bdh1 (3-hydroxybutyrate dehydrogenase 1): involved in, IEP PMID:3551959
- Cacybp (calcyclin binding protein): involved in, IMP PMID:18985281
- Cd36 (CD36 molecule): involved in, IEP PMID:17640331
- Cd36l1 (CD36 molecule like 1): involved in, IEP PMID:17640331
- Cps1 (carbamoyl-phosphate synthase 1): involved in, IEP PMID:9688877
- F7 (coagulation factor VII): involved in, IEP PMID:7493602
- Fga (fibrinogen alpha chain): involved in, IEP PMID:4211972
- Ghr (growth hormone receptor): involved in, IEP PMID:10987684
- Ghsr (growth hormone secretagogue receptor): involved in, IEP PMID:9822798
- Grin2b (glutamate ionotropic receptor NMDA type subunit 2B): involved in, IEP PMID:20237303
- Hmgcs2 (3-hydroxy-3-methylglutaryl-CoA synthase 2): involved in, IEP PMID:11551854
- Hp (haptoglobin): involved in, IEP PMID:16127721
- Igf1 (insulin-like growth factor 1): involved in, IEP PMID:21750148
- Igfbp3 (insulin-like growth factor binding protein 3): involved in, IEP PMID:19916171
- Igfbp5 (insulin-like growth factor binding protein 5): involved in, ISS
- Irf1 (interferon regulatory factor 1): involved in, IDA PMID:9492014
- LOC134486712 (platelet glycoprotein 4-like): involved in, IEP PMID:17640331
- Nme2 (NME/NM23 nucleoside diphosphate kinase 2): involved in, IEP PMID:16127721
- Phex (phosphate regulating endopeptidase X-linked): involved in, IEP PMID:11064151
- Pnpt1 (polyribonucleotide nucleotidyltransferase 1): involved in, IEP PMID:7470604
- Rbbp4 (RB binding protein 4, chromatin remodeling factor): involved in, IEP PMID:16127721
- Rbbp4l1 (RB binding protein 4, chromatin remodeling factor like 1): involved in, IEP PMID:16127721
- Slc34a1 (solute carrier family 34 member 1): involved in, IEP PMID:14996669
- Srd5a1 (steroid 5 alpha-reductase 1): involved in, IEP PMID:10067850
- Trim16 (tripartite motif-containing 16): involved in, ISO

Further genes annotated to more specific terms (23):
- A1bg (alpha-1-B glycoprotein)
- A1bgl1 (alpha-1-B glycoprotein like 1)
- Ccnd2 (cyclin D2)
- Gh1 (growth hormone 1)
- Igfals (insulin-like growth factor binding protein, acid labile subunit)
- Jak1 (Janus kinase 1)
- Jak2 (Janus kinase 2)
- Jak3 (Janus kinase 3)
- Myc (MYC proto-oncogene, bHLH transcription factor)
- Orm1 (orosomucoid 1)
- Pik3r1 (phosphoinositide-3-kinase regulatory subunit 1)
- Ptk2 (protein tyrosine kinase 2)
- Pxn (paxillin)
- Shoc2 (SHOC2 leucine-rich repeat scaffold protein)
- Socs2 (suppressor of cytokine signaling 2)
- Star (steroidogenic acute regulatory protein)
- Stat3 (signal transducer and activator of transcription 3)
- Stat5a (signal transducer and activator of transcription 5A)
- Stat5b (signal transducer and activator of transcription 5B)
- Stat6 (signal transducer and activator of transcription 6)
- Tyk2 (tyrosine kinase 2)
- Ugt2b1 (UDP glucuronosyltransferase 2 family, polypeptide B1)
- Ugt2b15 (UDP glucuronosyltransferase family 2 member B15)
